Organism: Homo sapiens
Source: miEAA, GO Annotations indirect mature

microRNAs (1):
- hsa-miR-124-3p

microRNA set: fumarate transport (GO:0015741)
